Organism: Caenorhabditis elegans
Source: Alliance of Genome Resources disease annotations
Evidence codes: IEA electronic annotation

Associated genes (1):
- idhb-1 (putative isocitrate dehydrogenase): implicated via orthology, IEA based on IDH3B (Hsa)

Disease: retinitis pigmentosa 46
A retinitis pigmentosa that has material basis in mutation in the IDH3B gene on chromosome 20p13.
Identifier: DOID:0110409
Synonyms: autosomal recessive retinitis pigmentosa, IDH3B-related; IDH3B-RELATED CONDITION; IDH3B-RELATED DISORDERS; RP46
Parent terms: is a retinitis pigmentosa
